# PHF20 (PHD finger protein 20)

Organism: Homo sapiens
Source: ChEA3 tissue library, circulatory
Content: genes co-expressed with the factor in samples of this tissue

Co-expressed genes (300):
RAPGEF2, GARRE1, SEC24B, KDM3A, ZNF704, KANK1, SWT1, ITSN2, HIPK1, JMJD1C, EPB41L3, BRWD3, DENND4C, CLASP1, PRR14L, CDK13, SOS2, PELI1, RC3H2, DIXDC1, ARFGEF1, ARRDC3, ZNF292, FBXO34, BIRC2,
ATG14, PAICSP6, MTND5P27, DENND4A, KHDC4, AKAP12, ZBTB34, RP11-556O9.4, DNAH11, NGLY1, NPAT, MCPH1, SIK1, SASH1, ANO6, HEATR5B, ZFP90, CLK1, RWDD4P1, APAF1, IMPG2, ACKR5, ZBTB10, BTRC, RANBP2,
AGO4, UBR5, TP53BP2, SPMIP2, AKT3, C9orf72, CASP8AP2, ADSS1, CCDC93, REV1, RPL23AP30, USP37, ARID2, RFX3, POC1B, CHD2, MEX3C, AIMP1P1, RNF169, APOA2, LSM11, VPS8, NLRC3, HMGB1P41, KAT6A,
ABCA5, ZNF24, KMT2A, RAB8B, CAPN7, SLC8A3, RP11-488L18.4, WDFY3, DIP2B, RAPGEF6, XRN1, SP4, ZNF33B, AFTPH, PNRC1, UHRF2, RSBN1, PUM1, CYP3A4, TTC21B, GALNT15, MTND4P7, CEP85L, FNDC3B, KLF7,
NCOR1, ZNF84, ZNF776, AC003080.4, DUSP16, STARD13, RP11-397P13.6, FAM13A, GAPVD1, RP11-812I20.2, RP11-406H23.5, FGD4, KIT, RP11-56B16.1, DNAAF9, USP24, SEPTIN7P6, NSD3, HERC1, RLF, KDM5B, LCOR, TCP11L2, LRCH3, BRD10,
RP11-213G2.3, DDHD2, PARGP1, DOCK10, TMEM131L, NOX4, PDE4B, ZRANB1, AHNAK, EGLN1, INSIG2, ANKRD37, SLC9C2, AGTPBP1, AFF4, PLD1, ESYT2, PPP1R3B, DDI2, BDP1, PLEKHA8, PIK3CA, B3GNT5, COP1, VCPIP1,
GAB2, KDM5A, KDM6A, BOD1L1, RP11-429A20.2, ST8SIA2, MAP3K1, ZNF791, ZNF721, TNKS, RIC1, CCNT2, UBXN7, USP28, RP11-820K3.4, RB1CC1, SESTD1, PPP2R5C, MARF1, KDM7A, WDR47, PJA2, BAZ2B, ZNF654, KIF1B,
PCM1, HTR5BP, IQCJ-SCHIP1, ARHGEF7, MORC3, SCYL2, MED13, NEB, RP11-188C12.2, RIOK3, MED13L, TTBK2, CHN2, IQGAP1, SMG1P5, CYCSP23, ITPR2, KLF12, TRAPPC8, RHOT1, LINC01347, RP4-566D2.1, GFRAL, AK9, PCF11,
LEPROTL1, GPATCH2L, TCAF2, EPB41L5, LRIG2, LDLRAD4, PBRM1, AKAP9, GABARAPL1, ALOX5, CDK6, ACER2, TMED8, EFCAB13, DISC1, ERRFI1, ACSM3, SAMD4A, RP11-430H12.2, ZNF542P, ZNF254, CHD7, TLR1, CRLF3, OTUD4,
PAPOLG, MCL1, ACSM1, FOXN3, SBF2, RGS1, ASH1L, LIMS3, KLHL3, FRYL, RALGAPB, MFSD11, PTPRB, NR2C2, ZC3H6, RP3-509L4.3, PKN2, TPO, SPAG9, USPL1, TANC2, CHD1, NPHP3, DUSP6, HBP1,
RP3-382I10.7, TOGARAM1, CD28, BLOC1S5-TXNDC5, COX6CP17, RP3-453I5.2, PLEKHA1, KLHL23, PSMD10P1, AC007679.4, CBX5P1, NAA35, LINC02210, PSME4, NIPBL, TMEM71, PDE3B, TMCC1, AC002400.1, RP1-168P16.3, OTUD4P1, BACH1, WRN, SMG1P2, BAGE2,
PIK3R1, LTN1, LRCH1, NDUFB4P6, PHF10, LRRC37B, SH2D6, ZFYVE16, LRRN1, RP11-741G21.1, F5, FLT1, GLCCI1, FBXO42, ATCAY, SYK, RP11-356I18.1, ZFAND5, RB1, CYTIP, SIPA1L2, ZBED6, BLTP1, ZNF189, SF3A3P2
